adult head (part 2 of 6)
Drosophila melanogaster, Alliance of Genome Resources curated wild-type expression

Head of the adult organism.

Identifier: FBbt:00003007
Parent terms: is a head; is a adult tagma
Child terms with annotated genes: adult head segment (456); adult brain (1177); ocellar nerve (4); adult antennal nerve (10); adult pharyngeal nerve (3); accessory pharyngeal nerve (2); adult labial nerve (4); adult labial sensory neuron (27); adult maxillary nerve (3); adult external head (360); eye (358); head air sac (3); adult head sensillum (355); adult pericerebral fat mass (2); adult somatic muscle of head (10); adult labral nerve (1); adult frontal nerve (1)
Further genes annotated only to more specific terms: 715

Genes expressed here, continued:
- FipoQ: (adult stage, mass spec)
- Glt: (adult stage, mass spec)
- BicD: (adult stage, mass spec)
- TkR86C: (adult stage, western) PMID:19022310
- CG11779: (adult stage, mass spec)
- Adgf-D: (adult stage, mass spec)
- Sec3 (Secretory 3): (adult stage, mass spec)
- VhaAC45: (adult stage, mass spec)
- Ykt6: (adult stage, mass spec)
- CG7166: (adult stage, mass spec)
- B52 (B52): (adult stage, mass spec)
- dmGlut: (adult stage, mass spec)
- CG14762 (uncharacterized protein): (adult stage, mass spec)
- CG11147: (adult stage, mass spec)
- CG6125: (adult stage, mass spec)
- nrm: (adult stage, mass spec)
- CG31157: (adult stage, mass spec)
- CG1628: (adult stage, northern) PMID:17443808; (adult stage, mass spec)
- CSN6: (adult stage, mass spec)
- CG32985: (adult stage, mass spec)
- CG42637: (adult stage, mass spec)
- MetRS: (adult stage, mass spec)
- CG5707: (adult stage, mass spec)
- CG31021: (adult stage, mass spec)
- RpL31: (adult stage, mass spec)
- Ctps: (adult stage, mass spec)
- CG13739: (adult stage, mass spec)
- CG5171: (adult stage, mass spec)
- superdeath: (adult stage, mass spec)
- Pect: (adult stage, mass spec)
- Dek: (adult stage, mass spec)
- CG3776: (adult stage, mass spec)
- Rpt5: (adult stage, mass spec)
- Mppe (Metallophosphoesterase): (adult stage, mass spec)
- CG11396: (adult stage, mass spec)
- Orp8: (adult stage, mass spec)
- CG13506 (uncharacterized protein): (adult stage, mass spec)
- Oct-TyrR: (adult stage, northern) PMID:2170118; (adult stage, mass spec)
- Etfb: (adult stage, mass spec)
- CG10560: (adult stage, mass spec)
- CG2003: (adult stage, mass spec)
- yps: (adult stage, mass spec)
- CG10934: (adult stage, mass spec)
- EMC8-9: (adult stage, mass spec)
- w: (adult stage, mass spec)
- CG4953: (adult stage, mass spec)
- fz2 (frizzled 2): (adult stage, mass spec)
- DJ-1alpha: (adult stage, mass spec)
- CG31145: (adult stage, mass spec)
- ATP8A: (adult stage, mass spec)
- CG7304: (adult stage, mass spec)
- Mrm2: (adult stage, mass spec)
- Acp26Aa: (adult stage, mass spec)
- S-Lap3: (adult stage, mass spec)
- atl: (adult stage, mass spec)
- PGAP3: (adult stage, mass spec)
- SERCA: (adult stage, mass spec)
- Pbgs (Porphobilinogen synthase): (adult stage, mass spec)
- SPE: (adult stage, mass spec)
- Tg: (adult stage, mass spec)
- sta: (adult stage, mass spec)
- CtsF: (adult stage, mass spec)
- CG8399: (adult stage, mass spec)
- Dpm1: (adult stage, mass spec)
- Cyt-c-p: (adult stage, northern) PMID:2987802; (adult stage, mass spec)
- ND-18: (adult stage, mass spec)
- CG10877: (adult stage, mass spec)
- Acsl: (adult stage, mass spec)
- His2Av: (adult stage, mass spec)
- EndoG: (adult stage, mass spec)
- Fmo-2: (adult stage, mass spec)
- Prosalpha5: (adult stage, mass spec)
- Sema1b: (adult stage, mass spec)
- scrib: (adult stage, mass spec)
- Sec13: (adult stage, mass spec)
- Tbcc: (adult stage, mass spec)
- aus: (adult stage, mass spec)
- Mrp4: (adult stage, mass spec)
- eIF2Bdelta: (adult stage, mass spec)
- wun: (adult stage, mass spec)
- Tpst: (adult stage, mass spec)
- Rh4: (adult stage, mass spec); (adult stage, northern)
- CG8778: (adult stage, mass spec)
- ND-ASHI: (adult stage, mass spec)
- MFS9: (adult stage, mass spec)
- CG3270: (adult stage, mass spec)
- CG7378: (adult stage, mass spec)
- CG15347: (adult stage, mass spec)
- Ect3: (adult stage, mass spec)
- Klp59C: (adult stage, mass spec)
- CG4480: (adult stage, mass spec)
- veli: (adult stage, mass spec)
- CG9416: (adult stage, mass spec)
- Idh3a: (adult stage, mass spec)
- Arl1: (adult stage, mass spec)
- Nasp: (adult stage, mass spec)
- CG5087: (adult stage, mass spec)
- CG6184: (adult stage, mass spec)
- TTLL15 (Tubulin tyrosine ligase-like 15): (adult stage, mass spec)
- resilin: (adult stage, mass spec)
- CG30008: (adult stage, mass spec)
- Ufc1: (adult stage, mass spec)
- firl: (adult stage, mass spec)
- Mst98Ca (Male-specific RNA 98Ca): (adult stage, mass spec)
- bic (bicaudal): (adult stage, mass spec)
- CG15408: (adult stage, mass spec)
- CG9308: (adult stage, mass spec)
- kri: (adult stage, mass spec)
- Hex-A: (adult stage, mass spec)
- CG17687 (uncharacterized protein): (adult stage, mass spec)
- Galphas: (adult stage, RT-PCR) PMID:20047983; (adult stage, northern) PMID:2498884; 1 more
- Tmem63: (adult stage, mass spec)
- Fbp1: (adult stage, mass spec)
- loaf (lost and found): (adult stage, mass spec)
- CG17839: (adult stage, mass spec)
- Cyp6a14: (adult stage, mass spec)
- snz (snazarus): (adult stage, mass spec)
- CG31688: (adult stage, mass spec)
- Rpn3: (adult stage, mass spec)
- br: (adult stage, northern) PMID:9647692
- Sbds: (adult stage, mass spec)
- Nep1: (adult stage, mass spec)
- CG13026: (adult stage, mass spec)
- CG3626: (adult stage, mass spec)
- mmd: (adult stage, mass spec)
- gl: (adult stage, northern) PMID:2770860
- Mi-2: (adult stage, mass spec)
- Pepck2: (adult stage, mass spec)
- CG7394: (adult stage, mass spec)
- Dscam3: (adult stage, mass spec)
- Nepl5 (Neprilysin-like 5): (adult stage, mass spec)
- Stoml2: (adult stage, mass spec)
- Mal-A7: (adult stage, mass spec)
- Drp1: (adult stage, mass spec)
- CG5273: (adult stage, mass spec)
- Shal: (adult stage, mass spec)
- mbt: (adult stage, mass spec)
- Sec61alpha: (adult stage, mass spec)
- knon: (adult stage, mass spec)
- Ptr (Patched-related): (adult stage, mass spec)
- TyrRS: (adult stage, mass spec)
- SerRS: (adult stage, mass spec)
- trc: (adult stage, mass spec)
- RpL17: (adult stage, mass spec)
- CG5726: (adult stage, mass spec)
- CG6550: (adult stage, mass spec)
- MnM: (adult stage, mass spec)
- CG17751: (adult stage, mass spec)
- RpLP2: (adult stage, mass spec)
- Lrpprc2: (adult stage, mass spec)
- BG642167: (adult stage, mass spec)
- CG8306 (uncharacterized protein): (adult stage, mass spec)
- Phb2: (adult stage, mass spec)
- CG33543: (adult stage, mass spec)
- Irp-1A: (adult stage, mass spec)
- Cyp28c1: (adult stage, mass spec)
- CG10171: (adult stage, mass spec)
- CG8298: (adult stage, mass spec)
- yellow-c: (adult stage, mass spec)
- p115: (adult stage, mass spec)
- RpL10Ab: (adult stage, mass spec)
- puf: (adult stage, mass spec)
- Unc-115b: (adult stage, mass spec)
- Rack1: (adult stage, mass spec)
- CadN: (adult stage, mass spec)
- GCC185: (adult stage, mass spec)
- Sgs5bis: (adult stage, mass spec)
- how: (adult stage, mass spec)
- rump (rumpelstiltskin): (adult stage, mass spec)
- S-Lap8: (adult stage, mass spec)
- Lapsyn: (adult stage, mass spec)
- LysRS: (adult stage, mass spec)
- Idgf2: (adult stage, mass spec)
- Ras85D: (adult stage, mass spec)
- shakB: (adult stage, mass spec)
- CG31886: (adult stage, mass spec)
- fus: (adult stage, mass spec)
- Had1: (adult stage, mass spec)
- CAH1: (adult stage, mass spec)
- CG10353: (adult stage, mass spec)
- CG7409: (adult stage, mass spec)
- CG17549: (adult stage, mass spec)
- CG31199: (adult stage, mass spec)
- CG42450: (adult stage, mass spec)
- Argk2: (adult stage, mass spec)
- CG2233: (adult stage, mass spec)
- GstO2: (adult stage, mass spec)
- tutl: (adult stage, mass spec)
- CG9676: (adult stage, mass spec)
- Nop60B: (adult stage, mass spec)
- Cyp305a1: (adult stage, mass spec)
- CG6329: (adult stage, mass spec)
- caps: (adult stage, mass spec)
- Atg5: (adult stage, RT-PCR) PMID:18059160; (adult stage, mass spec)
- Rae1: (adult stage, mass spec)
- sev: (adult stage, mass spec); (adult stage, northern) PMID:3138161
- Nhe2: (adult stage, mass spec)
- Actn: (adult stage, mass spec)
- Cyp311a1: (adult stage, mass spec)
- Cpr64Ab: (adult stage, mass spec)
- CG7601: (adult stage, mass spec)
- CG16826: (adult stage, mass spec)
- yata: (adult stage, mass spec)
- GNBP3: (adult stage, mass spec)
- noi: (adult stage, mass spec)
- AhcyL1: (adult stage, mass spec)
- Wdfy2: (adult stage, mass spec)
- CG17715: (adult stage, mass spec)
- Mlp84B: (adult stage, mass spec)
- Inx3: (adult stage, mass spec)
- CG33116: (adult stage, mass spec)
- ND-23: (adult stage, mass spec)
- Oatp58Dc: (adult stage, mass spec)
- CG31140: (adult stage, mass spec)
- Tsp42El: (adult stage, mass spec)
- CG9143: (adult stage, mass spec)
- kdn: (adult stage, mass spec)
- EbpIII: (adult stage, mass spec)
- Cyp313a1: (adult stage, mass spec)
- msps: (adult stage, mass spec)
- CG4627 (uncharacterized protein): (adult stage, mass spec)
- CG3792 (uncharacterized protein): (adult stage, mass spec)
- GstE11: (adult stage, mass spec)
- Gbeta5: (adult stage, mass spec); (adult stage, RT-PCR) PMID:20047983
- Epg5: (adult stage, mass spec)
- Sbf: (adult stage, mass spec)
- Vps13D: (adult stage, mass spec)
- CG1737: (adult stage, mass spec)
- CG16790: (adult stage, mass spec)
- AP-1sigma: (adult stage, mass spec)
- CG31229: (adult stage, mass spec)
- Ance-5: (adult stage, mass spec)
- CG1674: (adult stage, mass spec)
- CG11583: (adult stage, mass spec)
- CG5535: (adult stage, northern) PMID:17443808; (adult stage, mass spec)
- CG5853: (adult stage, mass spec)
- RpS25: (adult stage, mass spec)
- CG17108: (adult stage, mass spec)
- Prx1: (adult stage, mass spec)
- TkR99D: (adult stage, western) PMID:16193493; (adult stage, RT-PCR) PMID:19625621; 1 more
- Bet3: (adult stage, mass spec)
- CG1698: (adult stage, northern) PMID:17443808
- CG42748: (adult stage, mass spec)
- Pgls: (adult stage, mass spec)
- Pglym78: (adult stage, mass spec)
- olf413: (adult stage, mass spec)
- dcma: (adult stage, mass spec)
- Gycalpha99B: (adult stage, mass spec); (adult stage, northern) PMID:7759483; 2 more
- CG1227: (adult stage, mass spec)
- FoxK (Forkhead box K): (adult stage, mass spec)
- Acp76A: (adult stage, mass spec)
- Cyt-b5-r: (adult stage, mass spec)
- nis: (adult stage, mass spec)
- ras: (adult stage, mass spec)
- Kap-alpha3: (adult stage, mass spec)
- verm: (adult stage, mass spec); (adult stage, western) PMID:18428030
- Arf6: (adult stage, mass spec)
- CG31419: (adult stage, mass spec)
- Pisd (Phosphatidylserine decarboxylase): (adult stage, mass spec)
- Pkd2: (adult stage, mass spec)
- Rpn8: (adult stage, mass spec)
- CG31233: (adult stage, mass spec)
- Shaw: (adult stage, mass spec)
- Prosbeta6: (adult stage, mass spec)
- JTBR: (adult stage, mass spec)
- bdl: (adult stage, western) PMID:24174674; (adult stage, mass spec)
- Snmp1 (Sensory neuron membrane protein 1): (adult stage, RT-PCR) PMID:18653762
- Mal-A1: (adult stage, mass spec)
- Tsp29Fa: (adult stage, mass spec)
- Cp190: (adult stage, mass spec)
- Gk1: (adult stage, mass spec)
- ORMDL: (adult stage, mass spec)
- ReepA (Receptor expression enhancing protein A): (adult stage, northern) PMID:25096240; (adult stage, mass spec)
- cact: (adult stage, mass spec)
- CG10096: (adult stage, mass spec)
- chb: (adult stage, mass spec)
- CG13893: (adult stage, mass spec)
- ND-20: (adult stage, mass spec)
- Cpr30B: (adult stage, mass spec)
- GlnRS: (adult stage, mass spec)
- CalpA: (adult stage, mass spec)
- Pgant3 (Polypeptide N-Acetylgalactosaminyltransferase 3): (adult stage, mass spec)
- RpL37-1: (adult stage, mass spec)
- mt:ND2: (adult stage, mass spec)
- Syt4: (adult stage, mass spec)
- CG4972: (adult stage, mass spec)
- CG6790: (adult stage, mass spec)
- CG4962: (adult stage, mass spec)
- CG7997: (adult stage, mass spec)
- CG11722: (adult stage, mass spec)
- CG11857: (adult stage, mass spec)
- pelo: (adult stage, mass spec)
- Pex12: (adult stage, mass spec)
- CG7214 (uncharacterized protein): (adult stage, mass spec)
- Usp7: (adult stage, mass spec)
- Ipp: (adult stage, mass spec)
- scramb1: (adult stage, mass spec)
- Gp93 (Glycoprotein 93): (adult stage, mass spec)
- Ciz1: (adult stage, mass spec)
- RpL19: (adult stage, mass spec)
- Bsg: (adult stage, mass spec)
- DopEcR: (adult stage, mass spec); (adult stage, RT-PCR) PMID:24130506
- RpL12: (adult stage, mass spec)
- CG17928: (adult stage, mass spec)
- t: (adult stage, western) PMID:17154266; (adult stage, mass spec)
- CG1909: (adult stage, mass spec)
- CG11899: (adult stage, mass spec)
- Ran: (adult stage, mass spec)
- Grip91: (adult stage, mass spec)
- Muc91C: (adult stage, mass spec)
- Spt6: (adult stage, mass spec)
- Clk (Clock): (adult stage, RT-PCR) PMID:19726650; (adult stage, microarray) PMID:16938865; 1 more
- Cyp6a22: (adult stage, mass spec)
- Mon1: (adult stage, mass spec)
- CG34417: (adult stage, mass spec)
- CG32192: (adult stage, mass spec)
- eIF3l: (adult stage, mass spec)
- CG5214: (adult stage, mass spec)
- CG31106: (adult stage, mass spec)
- MEP-1: (adult stage, mass spec)
- Reg-18: (adult stage, northern) PMID:8749395
- lbk: (adult stage, mass spec)
- Tep3: (adult stage, mass spec)
- Rpt2 (Regulatory particle triple-A ATPase 2): (adult stage, mass spec)
- CG34205: (adult stage, mass spec)
- Nct: (adult stage, mass spec)
- atilla: (adult stage, mass spec)
- rdo: (adult stage, mass spec)
- ORY: (adult stage, mass spec)
- CG17266: (adult stage, mass spec)
- COX5B: (adult stage, mass spec)
- CG14292 (uncharacterized protein): (adult stage, mass spec)
- Mnr: (adult stage, mass spec)
- CG14207: (adult stage, mass spec)
- EloA: (adult stage, mass spec)
- hgo: (adult stage, mass spec)
- Rac2: (adult stage, mass spec)
- ics: (adult stage, mass spec)
- Ldh: (adult stage, mass spec)
- Nckx30C (Nckx30C): (adult stage, mass spec)
- Dhit: (adult stage, mass spec)
- CG5597: (adult stage, mass spec)
- fon: (adult stage, mass spec)
- Mms19: (adult stage, mass spec)
- CG11811: (adult stage, mass spec)
- Strump: (adult stage, mass spec)
- Nup98-96: (adult stage, mass spec)
- bol: (adult stage, mass spec)
- CG18278: (adult stage, mass spec)
- Idh: (adult stage, mass spec)
- shep: (adult stage, mass spec)
- Cyp28a5: (adult stage, mass spec)
- Su(P): (adult stage, mass spec)
- Surf4: (adult stage, mass spec)
- stck: (adult stage, mass spec)
- Vha68-3 (Vacuolar H[+] ATPase 68kD subunit 3): (adult stage, mass spec)
- l(1)G0196: (adult stage, mass spec)
- Coa7: (adult stage, mass spec)
- Tk: (adult stage, RT-PCR) PMID:19625621
- Rpt6 (Regulatory particle triple-A ATPase 6): (adult stage, mass spec)
- Drep2: (adult stage, mass spec)
- NTPase: (adult stage, mass spec)
- CG5254: (adult stage, mass spec)
- CG32436: (adult stage, mass spec)
- AP-2alpha: (adult stage, mass spec)
- Atg18a: (adult stage, RT-PCR) PMID:18059160; (adult stage, mass spec)
- lig: (adult stage, mass spec)
- LanA: (adult stage, mass spec)
- ChT: (adult stage, northern) PMID:17443808; (adult stage, mass spec)
- tim: (adult stage, western) PMID:16176360; (adult stage, western) PMID:8596937; 4 more
- Tmem214: (adult stage, mass spec)
- Syx1A: (adult stage, mass spec)
- Mal-A6: (adult stage, mass spec)
- unc80: (adult stage, mass spec); (adult stage, western) PMID:24223770
- side-VI: (adult stage, mass spec)
- CG3156: (adult stage, mass spec)
- rad50: (adult stage, mass spec)
- Hsp26: (adult stage, mass spec)
- RpL34a: (adult stage, mass spec)
- Pex1 (Peroxin 1): (adult stage, mass spec)
- Tpc1 (Thiamine pyrophosphate carrier protein 1): (adult stage, mass spec)
- CG5162 (uncharacterized protein): (adult stage, mass spec)
- AP-2sigma: (adult stage, mass spec)
- PDZ-GEF: (adult stage, mass spec)
- Alg12: (adult stage, mass spec)
- Rpn1: (adult stage, mass spec)
- CG4882: (adult stage, mass spec)
- Ccp84Ae: (adult stage, mass spec)
- CG9010 (uncharacterized protein): (adult stage, mass spec)
- glo: (adult stage, mass spec)
- Tao: (adult stage, mass spec)
- RpS30 (Ribosomal protein S30): (adult stage, mass spec)
- CG8036: (adult stage, mass spec)
- Dgkepsilon: (adult stage, mass spec)
- Dis3: (adult stage, mass spec)
- CG4995: (adult stage, mass spec)
- CG10920: (adult stage, mass spec)
- CG5326: (adult stage, mass spec)
- CG7054: (adult stage, RT-PCR) PMID:19309003
- mfrn: (adult stage, mass spec); (day 3 of adulthood, RT-PCR) PMID:20565922; 1 more
- Sptr: (adult stage, mass spec)
- CG10561 (uncharacterized protein): (adult stage, dot blot) PMID:2874495
- Obp51a: (adult stage, mass spec)
- Ank2: (adult stage, mass spec)
- CG10211: (adult stage, mass spec)
- 4E-T: (adult stage, mass spec)
- CG31259: (adult stage, mass spec)
- Dhrs4: (adult stage, mass spec)
- side (sidestep): (adult stage, mass spec)
- alpha-Catr: (adult stage, mass spec)
- CG18858: (adult stage, mass spec)
- Dip-B: (adult stage, mass spec)
- Ctr1A (Copper transporter 1A): (adult stage, mass spec)
- mEFTu2: (adult stage, mass spec)
- ssp3: (adult stage, mass spec)
- Gp210: (adult stage, mass spec)
- Ugt302C1: (adult stage, mass spec)
- Herp: (adult stage, mass spec)
- Tim17a1: (adult stage, mass spec)
- NP15.6: (adult stage, mass spec)
- whd: (adult stage, mass spec)
- CG5758: (adult stage, mass spec)
- mthl14: (adult stage, mass spec)
- Eb1: (adult stage, mass spec)
- Cul1: (adult stage, mass spec)
- VGlut (Vesicular glutamate transporter): (adult stage, mass spec)
- CG14591 (uncharacterized protein): (adult stage, mass spec)
- primo-1: (adult stage, mass spec)
- CG11858: (adult stage, mass spec)
- CG6028: (adult stage, mass spec)
- cora: (adult stage, mass spec)
- CG34370 (uncharacterized protein): (adult stage, mass spec)
- nrv2: (adult stage, mass spec); (adult stage, nuclease protection assay) PMID:9648860; 3 more
- Sgt: (adult stage, mass spec)
- Cpr56F: (adult stage, mass spec)
- Ppt1: (adult stage, protein function) PMID:12909364; (adult stage, mass spec); 1 more
- CG10337: (adult stage, mass spec)
- DCTN2-p50: (adult stage, mass spec)
- Dap160: (adult stage, mass spec)
- Srp72: (adult stage, mass spec)
- CG4686: (adult stage, mass spec)
- CG8768: (adult stage, mass spec)
- side-VIII: (adult stage, mass spec)
- CG4115: (adult stage, mass spec)
- CG17127: (adult stage, mass spec)
- l(2)k05819: (adult stage, mass spec)
- dome: (adult stage, mass spec)
- Tsp42Ee: (adult stage, mass spec)
- Oatp33Eb: (adult stage, mass spec)
- CG6972 (uncharacterized protein): (adult stage, mass spec)
- Col4a1: (adult stage, mass spec)
- Syx13: (adult stage, mass spec)
- CG8243: (adult stage, mass spec)
- Hgsnat: (adult stage, mass spec)
- Ca-alpha1D: (adult stage, mass spec); (adult stage, northern) PMID:7869089
- Gk2: (adult stage, mass spec)
- GstS1: (adult stage, mass spec)
- Ama: (adult stage, mass spec)
- Vrp1: (adult stage, mass spec)
- btsz: (adult stage, mass spec)
- CG34051 (uncharacterized protein): (adult stage, mass spec)
- CG7778: (adult stage, mass spec)
- AGO2: (adult stage, mass spec)
- Rh3: (adult stage, northern) PMID:2437266; (adult stage, mass spec)
- Tango5: (adult stage, mass spec)
- CG9702: (adult stage, mass spec)
- Mtmr6: (adult stage, mass spec)
- CG31538: (adult stage, mass spec)
- CG42709: (adult stage, mass spec)
- CG2641: (adult stage, mass spec)
- CG5687: (adult stage, mass spec)
- Nup62: (adult stage, mass spec)
- RpS7: (adult stage, mass spec)
- CG6055: (adult stage, mass spec)
- Dsor1: (adult stage, mass spec)
- mRpS30: (adult stage, mass spec)
- snama: (adult stage, mass spec)
- CG15539: (adult stage, mass spec)
- CG6398: (adult stage, mass spec)
- Prp8: (adult stage, mass spec)
- Sema1a: (adult stage, mass spec)
- Hacl: (adult stage, mass spec)
- CtsK2: (adult stage, mass spec)
- Sap47 (Synapse-associated protein 47kD): (adult stage, western) PMID:15117418; (adult stage, mass spec)
- TotA: (adult stage, mass spec)
- wam: (adult stage, mass spec)
- CG7149: (adult stage, mass spec)
- disco: (adult stage, northern) PMID:1901262
- CG12470: (adult stage, mass spec)
- Tnpo: (adult stage, mass spec)
- CG8136: (adult stage, mass spec)
- futsch: (adult stage, mass spec)
- CG42813: (adult stage, mass spec)
- Galphai: (adult stage, mass spec)
- COX6CL (Cytochrome c oxidase subunit 6C-like): (adult stage, mass spec)
- CG10226: (adult stage, mass spec)
- Arl2: (adult stage, RT-PCR) PMID:26953351
- Ddrgk1: (adult stage, mass spec)
- Plod: (adult stage, mass spec)
- Orai: (adult stage, RT-PCR) PMID:26446229; (adult stage, western) PMID:26446229; 1 more
- inaF-C: (adult stage, mass spec)
- N: (adult stage, western) PMID:11711879; (adult stage, mass spec)
- Sqor: (adult stage, mass spec)
- Cdep (Chondrocyte-derived ezrin-like domain containing protein): (adult stage, mass spec)
- Spn28F: (adult stage, mass spec)
- tau: (adult stage, mass spec)
- Gabat: (adult stage, mass spec)
- CG14411: (adult stage, mass spec)
- eEF1alpha1: (adult stage, mass spec)
- Kyat: (adult stage, mass spec)
- Mal-A8: (adult stage, mass spec)
- Tango14: (adult stage, mass spec)
- CG13321: (adult stage, mass spec)
- OstDelta: (adult stage, mass spec)
- CG8665: (adult stage, mass spec)
- Syt1: (adult stage, northern) PMID:1840599; (adult stage, mass spec)
- CtsL1: (adult stage, mass spec)
- Setd3: (adult stage, mass spec)
- senju: (adult stage, mass spec)
- Ubr1: (adult stage, mass spec)
- PAPLA1 (Phosphatidic Acid Phospholipase A1): (adult stage, mass spec)
- CG9171: (adult stage, mass spec)
- Adck1: (adult stage, mass spec)
- ymp: (adult stage, mass spec)
- eIF2α: (adult stage, mass spec)
- gb: (adult stage, northern) PMID:17443808; (adult stage, mass spec)
- CG8042 (uncharacterized protein): (adult stage, mass spec)
- Rpe (Ribulose-5-phosphate-3-epimerase): (adult stage, mass spec)
- Snp: (adult stage, mass spec)
- PMCA: (adult stage, mass spec)
- Amy-d (Amylase distal): (adult stage, mass spec)
- SdhA: (adult stage, mass spec)
- CG9812: (adult stage, mass spec)
- RpS14b: (adult stage, mass spec)
- Srpk79D: (adult stage, mass spec)
- CG14609: (adult stage, mass spec)
- Pde8: (adult stage, mass spec)
- CG9550: (adult stage, mass spec)
- CG2145: (adult stage, mass spec)
- Alg7 (Alg7 dolichyl-phosphate N-acetylglucosaminephosphotransferase): (adult stage, mass spec)
- Taldo: (adult stage, mass spec)
- 14-3-3epsilon: (adult stage, mass spec)
- CG32450: (adult stage, mass spec)
- Act42A: (adult stage, mass spec)
- CG14257: (adult stage, mass spec)
- bocks: (adult stage, mass spec)
- frc: (adult stage, mass spec)
- rdgB: (adult stage, northern) PMID:1903119; (adult stage, mass spec)
- AdipoR: (adult stage, mass spec)
- be: (adult stage, mass spec)
- Bmcp: (adult stage, mass spec)
- Rh5 (Rhodopsin 5): (adult stage, mass spec); (adult stage, northern) PMID:8982159
- TppII: (adult stage, mass spec)
- teq: (adult stage, mass spec)
- Marf: (adult stage, mass spec)
- Opa1: (adult stage, mass spec)
- Zip99C: (adult stage, mass spec)
- Rgk3: (adult stage, mass spec)
- Dic3: (adult stage, mass spec)
- nAChRalpha2: (adult stage, mass spec)
- Rab1: (adult stage, mass spec)
- CG13365: (adult stage, mass spec)
- ck (crinkled): (adult stage, mass spec)
- CG9662: (adult stage, mass spec)
- ed (echinoid): (adult stage, mass spec)
- CG32512 (uncharacterized protein): (adult stage, mass spec)
- Gnpat (Glyceronephosphate O-acyltransferase): (adult stage, mass spec)
- mRRF2: (adult stage, mass spec)
- Fife: (adult stage, mass spec)
- CG9514: (adult stage, mass spec)
- Ptpmeg2: (adult stage, mass spec)
- Prx3: (adult stage, mass spec)
- GlyRS: (adult stage, mass spec)
- CG10077: (adult stage, mass spec)
- CG10565: (adult stage, mass spec)
- GCS1: (adult stage, mass spec)
- Nup44A: (adult stage, mass spec)
- SMSr: (adult stage, mass spec)
- Pld: (adult stage, mass spec)
- CG4020: (adult stage, mass spec)
- Cpr49Ag: (adult stage, mass spec)
- CG3634: (adult stage, mass spec)
- Dgp-1: (adult stage, mass spec)
- Cyp28d1: (adult stage, mass spec)
- betaTub56D: (adult stage, mass spec)
- CG5612: (adult stage, mass spec)
- spag: (adult stage, mass spec)
- Ca-beta: (adult stage, mass spec)
- aub: (adult stage, mass spec)
- Pdzd8: (adult stage, mass spec)
- RpL9: (adult stage, mass spec)
- spg: (adult stage, mass spec)
- Dyb: (adult stage, mass spec)
- CG7289: (adult stage, mass spec)
- CG7484: (adult stage, mass spec)
- CG8460: (adult stage, mass spec)
- Ostgamma: (adult stage, mass spec)
- CDase: (adult stage, mass spec)
- CG32640: (adult stage, mass spec)
- Scm: (adult stage, western) PMID:9755199
- CG1208: (adult stage, mass spec)
- CG4332: (adult stage, mass spec)
- CG33120: (adult stage, mass spec)
- CCT1: (adult stage, mass spec)
- PIG-K (Phosphatidylinositol glycan anchor biosynthesis class K): (adult stage, mass spec)
- CG46339: (adult stage, mass spec)
- Torsin: (adult stage, mass spec)
- AstA-R1: (adult stage, mass spec)
- AhcyL2: (adult stage, mass spec)
- UQCR-6.4: (adult stage, mass spec)
- Trpml: (adult stage, mass spec)
- CG8607: (adult stage, mass spec)
- CG30158: (adult stage, mass spec)
- CG10254 (uncharacterized protein): (adult stage, mass spec)
- CG32750: (adult stage, mass spec)
- axo: (adult stage, mass spec)
- Nmdar1: (adult stage, mass spec)
- Cdc5: (adult stage, mass spec)
- Ppn: (adult stage, mass spec)
- CG5890: (adult stage, mass spec)
- Trp1: (adult stage, mass spec)
- Mrp5: (adult stage, mass spec)
- Fas2: (adult stage, mass spec)
- sbm: (adult stage, mass spec); (adult stage, northern) PMID:17443808
- Prx2: (adult stage, mass spec)
- app: (adult stage, mass spec)
- Etf-QO (Electron transfer flavoprotein-ubiquinone oxidoreductase): (adult stage, mass spec)
- CG3906: (adult stage, mass spec)
- Ire1: (adult stage, mass spec)
- Septin1: (adult stage, mass spec)
- RyR: (adult stage, mass spec)
- CG7483: (adult stage, mass spec)
- Prx6a: (adult stage, mass spec)
- CG7772: (adult stage, mass spec)
- dsx: (adult stage, in situ reporter) PMID:24991959
- kra: (adult stage, mass spec)
- CG9806: (adult stage, mass spec)
- nAChRalpha4: (adult stage, mass spec)
- ru: (adult stage, RT-PCR) PMID:20523889
- Alp4: (adult stage, mass spec)
- Prosalpha6: (adult stage, mass spec)
- TM9SF2: (adult stage, mass spec)
- CG11537: (adult stage, mass spec)
- Sec71: (adult stage, mass spec)
- NitFhit: (adult stage, mass spec)
- CAH3: (adult stage, mass spec)
- mAChR-A: (adult stage, RT-PCR) PMID:23604020; (adult stage, mass spec)
- Ccz1: (adult stage, mass spec)
- yin (yin): (adult stage, northern) PMID:9730971; (adult stage, mass spec)
- nac (neuronally altered carbohydrate): (adult stage, mass spec)
- CG31013: (adult stage, mass spec)
- witty: (adult stage, mass spec)
- Fer2LCH: (adult stage, RT-PCR) PMID:20565922; (adult stage, mass spec); 1 more
- Arfip: (adult stage, mass spec)
- GckIII: (adult stage, mass spec)
- His4:CG31611: (adult stage, mass spec)
- FMRFa: (adult stage, mass spec)
- CG6178: (adult stage, mass spec)
- Pfk: (adult stage, mass spec)
- CG3702: (adult stage, mass spec)
- htl: (adult stage, mass spec)
- Src42A: (adult stage, mass spec)
- Nhe1: (adult stage, mass spec)
- CG15111: (adult stage, mass spec)
- Sprn: (adult stage, mass spec)
- CG14969 (uncharacterized protein): (adult stage, mass spec)
- Rpn11: (adult stage, mass spec)
- Jhbp5: (adult stage, mass spec)
- 5-HT1B: (adult stage, mass spec); (adult stage, western) PMID:26974346
- Cyp4d8: (adult stage, mass spec)
- sgll: (adult stage, mass spec)
- CG18095: (adult stage, mass spec)
- Ilk: (adult stage, mass spec)
- Mco1: (adult stage, mass spec)
- Gart: (adult stage, mass spec)
- MCTS1: (adult stage, mass spec)
- Stat92E: (adult stage, mass spec)
- Sk1: (adult stage, mass spec)
- P58IPK: (adult stage, mass spec)
- CG4239: (adult stage, mass spec)
- Rbsn-5: (adult stage, mass spec)
- sp3: (adult stage, mass spec)
- CG32832: (adult stage, mass spec)
- Fum3 (Fumarase 3): (adult stage, mass spec)
- CG4598 (uncharacterized protein): (adult stage, mass spec)
- CG14186 (uncharacterized protein): (adult stage, mass spec)
- Rcd1: (adult stage, mass spec)
- CG15894: (adult stage, mass spec)
- CG7514: (adult stage, mass spec)
- bsf: (adult stage, mass spec)
- Pis: (adult stage, mass spec)
- ste24a (prenyl protease type I): (adult stage, mass spec)
- Prx6b: (adult stage, mass spec)
- PIG-L: (adult stage, mass spec)
- Pp1-87B: (adult stage, mass spec)
- mtSSB (mitochondrial single stranded DNA-binding protein): (adult stage, mass spec)
- bumpel: (adult stage, mass spec)
- inaF-B: (adult stage, mass spec)
- slpr: (adult stage, RT-PCR) PMID:12676357
- Plc21C: (adult stage, mass spec)
- Uba1: (adult stage, mass spec)
- nolo: (adult stage, mass spec)
- FucTB (alpha1,3-fucosyltransferase B): (adult stage, mass spec)
- CG4238: (adult stage, mass spec)
- CG1598: (adult stage, mass spec)
- RpS12: (adult stage, mass spec)
- eIF4B: (adult stage, mass spec)
- bgcn: (adult stage, mass spec)
- Cpr92F: (adult stage, mass spec)
- CG9458: (adult stage, mass spec)
- CG31103: (adult stage, mass spec)
- Paics: (adult stage, mass spec)
- Nha2: (adult stage, mass spec)
- Dld: (adult stage, mass spec)
- CG6583: (adult stage, mass spec)
- ATP7: (adult stage, mass spec)
- Diedel3: (adult stage, mass spec)
- st: (adult stage, mass spec)
- sdk: (adult stage, mass spec)
- CG8245: (adult stage, mass spec)
- meigo: (adult stage, mass spec)
- Lsp1gamma: (adult stage, mass spec)
- CG1271: (adult stage, mass spec)
- CG9380: (adult stage, mass spec)
- CG8539: (adult stage, mass spec)
- CG7903: (adult stage, mass spec)
- CG6959: (adult stage, mass spec)
- Tsp42Ef: (adult stage, mass spec)
- mt:ND5: (adult stage, mass spec)
- EMC5: (adult stage, mass spec)
- Ttc7: (adult stage, mass spec)
- mt:Cyt-b: (adult stage, mass spec)
- CG15531 (uncharacterized protein): (adult stage, mass spec)
- Gba1b: (adult stage, mass spec)
- Ten-a (Tenascin accessory): (adult stage, mass spec)
- Lst8: (adult stage, mass spec)
- CG32225: (adult stage, mass spec)
- dtn: (adult stage, mass spec)
- Usp2: (adult stage, mass spec)
- rig: (adult stage, mass spec)
- Jhbp11: (adult stage, mass spec)
- NKCC: (adult stage, northern) PMID:17443808; (adult stage, mass spec)
- Cyp309a1: (adult stage, mass spec)
- CG46280: (adult stage, mass spec)
- CG9903: (adult stage, mass spec)
- SdhC: (adult stage, mass spec)
- eca: (adult stage, mass spec)
- CG32081: (adult stage, mass spec)
- tomboy40: (adult stage, mass spec)
- Cyp4e1: (adult stage, mass spec)
- CG12121: (adult stage, mass spec)
- nrv1: (adult stage, nuclease protection assay) PMID:9648860; (adult stage, western) PMID:7540667; 2 more
- prel: (adult stage, mass spec)
- UQCR-14: (adult stage, mass spec)
- Mdr49 (Multi drug resistance 49): (adult stage, mass spec)
- Nuak: (adult stage, mass spec)
- Syx4: (adult stage, mass spec)
- Tsf2: (adult stage, mass spec)
- RpS4: (adult stage, mass spec)
- p24-1: (adult stage, mass spec)
- CG10747: (adult stage, mass spec)
- CCT6: (adult stage, mass spec)
- CG13833: (adult stage, mass spec)
- sinu: (adult stage, mass spec)
- schlank: (adult stage, mass spec)
- CG4839: (adult stage, mass spec)
- brm: (adult stage, mass spec)
- UGP: (adult stage, mass spec)
- CG2698: (adult stage, mass spec)
- Rdh1: (adult stage, mass spec)
- raptor: (adult stage, mass spec)
- CG18609: (adult stage, mass spec)
- gig: (adult stage, mass spec)
- Manf: (adult stage, mass spec)
- rho-4: (adult stage, mass spec)
- dsd: (adult stage, mass spec)
- AP-1mu: (adult stage, mass spec)
- CG34353: (adult stage, mass spec)
- Hil: (adult stage, mass spec)
- mRpL24: (adult stage, mass spec)
- SF2: (adult stage, mass spec)
- CG5506: (adult stage, mass spec)
- CG9799: (adult stage, mass spec)
